Organism: Schizosaccharomyces pombe
Source: Gene Ontology annotations
Aspect: molecular function
Evidence codes: ISM sequence model

Genes annotated directly (2):
- bzz1 (diacylglycerol-binding protein Bzz1): enables, ISM
- SPOM_SPCC297.05 (diacylglycerol-binding protein): enables, ISM

GO term: diacylglycerol binding
Binding to a diacylglycerol, a diester of glycerol and two fatty acids.
Identifier: GO:0019992
Parent terms: is a lipid binding
